Phenotype: Abnormality of the middle ear ossicles
Species: Homo sapiens
Database: Human Phenotype Ontology gene annotations
Description: An abnormality of the middle-ear ossicles (three small bones called malleus, incus, and stapes) that are contained within the middle ear and serve to transmit sounds from the air to the fluid-filled labyrinth (cochlea).
Identifier: HP:0004452
Synonyms: Malformed ossicles; Ossicular malformation
Parent terms: is a Abnormal middle ear morphology
Child terms with annotated genes: Fusion of middle ear ossicles (3); Abnormal stapes morphology (16); Abnormal incus morphology (1); Abnormal malleus morphology (1)

Genes with this phenotype in their diseases (4):
- NOTCH3 (notch receptor 3): lateral meningocele syndrome (OMIM:130720); Lateral meningocele syndrome (ORPHA:2789, frequent)
- SIX1 (SIX homeobox 1): BOR syndrome (ORPHA:107, frequent)
- EYA1 (EYA transcriptional coactivator and phosphatase 1): BOR syndrome (ORPHA:107, frequent)
- SIX5 (SIX homeobox 5): BOR syndrome (ORPHA:107, frequent)

Further genes annotated to more specific terms (20):
- ABCC6 (ATP binding cassette subfamily C member 6)
- IL11RA (interleukin 11 receptor subunit alpha)
- PSMD12 (proteasome 26S subunit, non-ATPase 12)
- POLR1D (RNA polymerase I and III subunit D)
- FOXL1 (forkhead box L1)
- BPTF (bromodomain PHD finger transcription factor)
- SMARCA4 (SWI/SNF related BAF chromatin remodeling complex subunit ATPase 4)
- ANKH (ANKH inorganic pyrophosphate transport regulator)
- COL1A1 (collagen type I alpha 1 chain)
- NOG (noggin)
- STAG2 (STAG2 cohesin complex component)
- FLT3LG (fms related receptor tyrosine kinase 3 ligand)
- TFAP2A (transcription factor AP-2 alpha)
- MAP3K7 (mitogen-activated protein kinase kinase kinase 7)
- GDF6 (growth differentiation factor 6)
- POU3F4 (POU class 3 homeobox 4)
- COL1A2 (collagen type I alpha 2 chain)
- ENPP1 (ectonucleotide pyrophosphatase/phosphodiesterase 1)
- SETBP1 (SET binding protein 1)
- RAD21 (RAD21 cohesin complex component)
